# Thrombocytopenia 12

Organism: Homo sapiens
Source: Rat Genome Database disease ontology annotations
Evidence codes: IAGP association of genotype and phenotype

An autosomal recessive disorder characterized by congenital thrombocytopenia apparent from infancy or early childhood. Caused by homozygous or compound heterozygous mutation in the GNE gene on chromosome 9p13.

Genes annotated directly (1):
- GNE (glucosamine (UDP-N-acetyl)-2-epimerase/N-acetylmannosamine kinase): IAGP from ClinVar; IAGP from OMIM; IAGP from ClinVar PMID:11528398; 2 more

Identifier: DOID:9005679
Synonyms: THC12; Thrombocytopenia 12 with or without myopathy
Parent terms: is a thrombocytopenia
